cellular response to cobalt ion
Sus scrofa, Gene Ontology annotations

Any process that results in a change in state or activity of a cell (in terms of movement, secretion, enzyme production, gene expression, etc.) as a result of a cobalt ion stimulus.

Identifier: GO:0071279
Parent terms: is a response to cobalt ion; is a cellular response to metal ion
Aspect: biological process
Evidence codes: IEA electronic annotation

Genes annotated directly (2):
- BNIP3 (BCL2 interacting protein 3): involved in, IEA
- TIGAR (TP53 induced glycolysis regulatory phosphatase): involved in, IEA
